Organism: Homo sapiens
Source: miEAA, GO Annotations indirect mature

microRNAs (2):
- hsa-miR-20a-5p
- hsa-miR-25-3p

microRNA set: RNA guanylyltransferase activity (GO:0008192)
